Organism: Schizosaccharomyces pombe
Source: PomBase single-locus phenotype annotations

Genes whose perturbation gives this phenotype (9):
- mga2 (IPT/TIG ankyrin repeat-containing transcription regulator): mga2delta (deletion, transcript expression level) PMID:27053105
- sre1 (transcription factor Sre1): sre1delta (deletion, transcript expression level) PMID:18276645
- pka1 (cAMP-dependent protein kinase catalytic subunit Pka1): pka1- (unknown, Not assayed or wild type, transcript expression level) PMID:11453251
- wis1 (mitogen-activated protein kinase kinase Wis1): wis1- (unknown, Not assayed or wild type, transcript expression level) PMID:11453251
- nc-tco1 (ncRNA): nc-tco1-Ldelta::ura4+ (partial_nucleotide_deletion, Not assayed or wild type, transcript expression level) PMID:18276645
- cgs1 (cAMP-dependent protein kinase regulatory subunit Cgs1): cgs1- (unknown, Not assayed or wild type, transcript expression level) PMID:11453251
- atf1 (Atf-CREB family transcription factor Atf1): atf1- (unknown, Not assayed or wild type, transcript expression level) PMID:11453251
- pap1 (DNA-binding transcription factor, oxidative stress-responsive Pap1/Caf3): pap1- (unknown, Not assayed or wild type, transcript expression level) PMID:11453251
- ofd2 (2-oxoglutarate-Fe(2+) oxygenase superfamily protein Ofd2): ofd2-H132A (amino_acid_mutation, Not assayed or wild type, transcript expression level) PMID:22235339; ofd2delta (deletion, transcript expression level) PMID:22235339

Phenotype: decreased RNA level during cellular response to hypoxia
A cell phenotype observed in the vegetative growth phase of the life cycle in which the amount of RNA measured in a cell during a cellular response to hypoxia is lower than normal. Total RNA or a specific RNA may be affected.
Identifier: FYPO:0001259
Synonyms: decreased RNA level during cellular response to hyperoxic stress; decreased RNA level during cellular response to hypoxia during vegetative growth; decreased RNA level during cellular response to increased oxygen tension; decreased transcript level during cellular response to hypoxia; reduced RNA level during cellular response to hypoxia
Parent terms: is a decreased RNA level during vegetative growth
